Organism: Homo sapiens
Source: DisGeNET, all sources
Class: Disease or Syndrome

Score below 0.1, mostly text-mined (7):
- HIF1A (hypoxia inducible factor 1 subunit alpha)
- MAPK1 (mitogen-activated protein kinase 1)
- MAP2K1 (mitogen-activated protein kinase kinase 1)
- TP53 (tumor protein p53)
- ANP32A (acidic nuclear phosphoprotein 32 family member A)
- TNK2 (tyrosine kinase non receptor 2)
- SIRT1 (sirtuin 1)

Disease: Niacin deficiency
UMLS: C4317126
